craniosynostosis 4
Xenopus tropicalis, Alliance of Genome Resources disease annotations

A craniosynostosis that has material basis in heterozygous mutation in the ERF gene on chromosome 19q13.

Identifier: DOID:0061012
Synonyms: CRS4
Parent terms: is a autosomal dominant disease; is a craniosynostosis
Evidence codes: IEA electronic annotation

Associated genes (1):
- erf (ETS2 repressor factor): implicated via orthology, IEA based on ERF (Hsa)
